Organism: Mus musculus (genes given as human orthologs)
Source: Harmonizome dataset WikiPathways Pathways 2014
Set type: pathway

Genes (17):
- SOAT1 (sterol O-acyltransferase 1)
- LCAT (lecithin-cholesterol acyltransferase)
- LIPC (lipase C, hepatic type)
- APOE (apolipoprotein E)
- MTTP (microsomal triglyceride transfer protein)
- CYP7A1 (cytochrome P450 family 7 subfamily A member 1)
- LPL (lipoprotein lipase)
- LRP1 (LDL receptor related protein 1)
- APOA4 (apolipoprotein A4)
- DGAT1 (diacylglycerol O-acyltransferase 1)
- LDLR (low density lipoprotein receptor)
- PLTP (phospholipid transfer protein)
- APOA1 (apolipoprotein A1)
- SCARB1 (scavenger receptor class B member 1)
- APOC2 (apolipoprotein C2)
- ABCA1 (ATP binding cassette subfamily A member 1)
- HMGCR (3-hydroxy-3-methylglutaryl-CoA reductase)

Set: Statin Pathway(Mus musculus)
Link: http://www.wikipathways.org/instance/WP1_r73346
